GO term: chloride-activated potassium channel activity
Species: Rattus norvegicus
Database: Gene Ontology annotations
Description: Enables the transmembrane transfer of a potassium cation by a channel that opens when a chloride ion has been bound by the channel complex or one of its constituent parts.
Identifier: GO:0070089
Parent terms: is a potassium channel activity; is a monoatomic ion-gated channel activity; is a ligand-gated monoatomic cation channel activity
Aspect: molecular function
Evidence codes: IDA direct assay; IEA electronic annotation; IMP mutant phenotype; ISO sequence orthology

Genes annotated directly (2):
- Kcnt2 (potassium sodium-activated channel subfamily T member 2): enables, IMP PMID:29069600; IEA; ISO
- Kcnt1 (potassium sodium-activated channel subfamily T member 1): enables, IDA PMID:14684870; IEA
